Neurofibromatosis2
Homo sapiens, miEAA, MNDR precursor

microRNAs (138):
hsa-mir-124-2, hsa-mir-941-3, hsa-mir-1184-1, hsa-mir-1285-1, hsa-mir-320b-2, hsa-mir-153-2, hsa-mir-378d-2, hsa-let-7f-2, hsa-mir-664a, hsa-mir-19b-2, hsa-mir-320d-2, hsa-mir-1285-2, hsa-mir-516b-2, hsa-mir-125b-2, hsa-mir-196a-2, hsa-mir-133a-1, hsa-mir-194-1, hsa-mir-3130-2, hsa-mir-515-2, hsa-mir-548d-1, hsa-mir-320c-2, hsa-mir-1302-5, hsa-mir-550a-3, hsa-mir-1302-7, hsa-mir-548a-2,
hsa-mir-129-1, hsa-mir-103b-1, hsa-mir-1302-2, hsa-mir-9-3, hsa-let-7a-2, hsa-mir-194-2, hsa-mir-29b-2, hsa-mir-9-2, hsa-mir-181a-1, hsa-mir-124-3, hsa-mir-550a-1, hsa-mir-516a-2, hsa-mir-509-2, hsa-mir-105-1, hsa-mir-218-1, hsa-mir-512-1, hsa-mir-199a-2, hsa-mir-550a-2, hsa-mir-378d-1, hsa-mir-129-2, hsa-mir-514a-3, hsa-mir-550b-2, hsa-mir-516a-1, hsa-mir-101-2, hsa-mir-3179-1,
hsa-mir-9-1, hsa-mir-1302-6, hsa-mir-128-1, hsa-mir-1302-1, hsa-mir-1302-4, hsa-mir-329-1, hsa-mir-92a-2, hsa-mir-519a-1, hsa-mir-16-2, hsa-mir-941-1, hsa-mir-376a-2, hsa-mir-450a-2, hsa-mir-486-1, hsa-mir-518a-1, hsa-mir-199a-1, hsa-mir-518a-2, hsa-mir-16-1, hsa-mir-103b-2, hsa-mir-151a, hsa-mir-514a-2, hsa-mir-376a-1, hsa-mir-1302-3, hsa-mir-550b-1, hsa-mir-320d-1, hsa-mir-24-2,
hsa-mir-26a-1, hsa-mir-128-2, hsa-mir-125b-1, hsa-let-7f-1, hsa-mir-515-1, hsa-mir-451a, hsa-mir-548a-1, hsa-mir-526a-1, hsa-mir-320c-1, hsa-mir-519a-2, hsa-mir-138-2, hsa-mir-513a-1, hsa-mir-103a-2, hsa-mir-133a-2, hsa-mir-512-2, hsa-mir-24-1, hsa-mir-1302-8, hsa-mir-548a-3, hsa-mir-181b-1, hsa-mir-138-1, hsa-mir-509-1, hsa-mir-103a-1, hsa-mir-1-2, hsa-mir-181a-2, hsa-mir-105-2,
hsa-mir-1-1, hsa-mir-941-4, hsa-mir-516b-1, hsa-mir-26a-2, hsa-mir-3179-3, hsa-mir-203a, hsa-let-7a-3, hsa-mir-663a, hsa-mir-153-1, hsa-mir-1233-2, hsa-mir-92a-1, hsa-mir-371a, hsa-mir-526a-2, hsa-mir-101-1, hsa-let-7a-1, hsa-mir-509-3, hsa-mir-521-2, hsa-mir-513a-2, hsa-mir-135a-1, hsa-mir-30c-1, hsa-mir-135a-2, hsa-mir-3130-1, hsa-mir-450a-1, hsa-mir-514a-1, hsa-mir-3179-2,
hsa-mir-1233-1, hsa-mir-320b-1, hsa-mir-218-2, hsa-mir-548d-2, hsa-mir-181b-2, hsa-mir-521-1, hsa-mir-29b-1, hsa-mir-329-2, hsa-mir-196a-1, hsa-mir-124-1, hsa-mir-19b-1, hsa-mir-1972-1, hsa-mir-30c-2
